Disease: neurodevelopmental disorder with hypotonia, stereotypic hand movements, and impaired language
Species: Drosophila melanogaster
Database: Alliance of Genome Resources disease annotations
Description: An autosomal dominant intellectual developmental disorder that is characterized by global developmental delay with hypotonia, poor motor development with limited walking, impaired intellectual development with poor or absent speech, and behavioral abnormalities and that has material basis in an autosomal dominant mutation of the MEF2C gene on chromosome 5q14.3.
Identifier: DOID:0070050
Synonyms: autosomal dominant mental retardation 20; INTELLECTUAL DISABILITY, STEREOTYPIC MOVEMENTS, EPILEPSY, AND/OR CEREBRAL MALFORMATIONS; MEF2C-related condition; MEF2C-related disorder; Mental retardation, stereotypic movements, epilepsy, and/or cerebral malformations; MRD20
Parent terms: is a autosomal dominant intellectual developmental disorder; is a epilepsy; is a stereotypic movement disorder; is a Muscle Hypotonia; is a speech disorder
Evidence codes: IEA electronic annotation

Associated genes (1):
- Mef2 (Myocyte enhancer factor 2): implicated via orthology, IEA based on MEF2C (Hsa)
